Disease: thrombocytopenia
Species: Saccharomyces cerevisiae S288C
Database: Alliance of Genome Resources disease annotations
Description: A blood platelet disease that is characterized by low a platelet count in the blood.
Identifier: DOID:1588
Synonyms: thrombocytopenias; thrombopenia; thrombopenias
Parent terms: is a blood platelet disease
Child terms with annotated genes: MYH-9 related disease (1); congenital disorder of glycosylation Ix (1); X-linked thrombocytopenia with beta-thalassemia (2); acquired thrombocytopenia (2); Thrombotic Microangiopathies (1); Isolated Macrothrombocytopenia (2)
Evidence codes: IEA electronic annotation; IMP mutant phenotype; ISS sequence or structural similarity

Associated genes (19):
- ACT1 (actin): implicated via orthology, IEA based on ACTB (Hsa)
- TUB3 (alpha-tubulin TUB3): implicated, ISS based on TUBA4A (Hsa) PMID:37509182
- MET12 (methylenetetrahydrofolate reductase (NAD(P)H) MET12): implicated via orthology, IEA based on MTHFR (Hsa)
- LAS17 (actin-binding protein LAS17): implicated via orthology, IEA based on WAS (Hsa)
- CYC7 (cytochrome c isoform 2): implicated via orthology, IEA based on CYCS (Hsa)
- MYO1 (myosin 1): implicated via orthology, IEA based on MYH9 (Hsa)
- GZF3 (Gzf3p): implicated via orthology, IEA based on GATA1 (Hsa), Gata1 (Mmu)
- TUB1 (alpha-tubulin TUB1): implicated, ISS based on TUBA4A (Hsa) PMID:37509182
- RSR1 (Ras family GTPase RSR1): implicated via orthology, IEA based on RAP1B (Hsa)
- PTP1 (tyrosine protein phosphatase PTP1): implicated via orthology, IEA based on PTPRJ (Hsa)
- RIM15 (protein kinase RIM15): implicated via orthology, IEA based on MASTL (Hsa)
- HAM1 (nucleoside triphosphate pyrophosphohydrolase HAM1): implicated via orthology, IEA based on ITPA (Hsa)
- PTP3 (tyrosine protein phosphatase PTP3): implicated via orthology, IEA based on PTPRJ (Hsa)
- MET13 (methylenetetrahydrofolate reductase (NAD(P)H) MET13): implicated via orthology, IEA based on MTHFR (Hsa)
- ECM14 (putative metallocarboxypeptidase): implicated via orthology, IEA based on CPB2 (Hsa)
- DBR1 (RNA lariat debranching enzyme): implicated via orthology, IEA based on DBR1 (Hsa)
- GAT1 (Gat1p): implicated via orthology, IEA based on GATA1 (Hsa), Gata1 (Mmu)
- GAL10 (bifunctional UDP-glucose 4-epimerase/aldose 1-epimerase): implicated, ISS based on GALE (Hsa) PMID:30247636 | implicated via orthology, IEA based on GALE (Hsa)
- CYC1 (cytochrome c isoform 1): implicated, IMP PMID:38815995; ISS based on CYCS (Hsa) PMID:24326104; ISS based on CYCS (Hsa) PMID:38815995 | implicated via orthology, IEA based on CYCS (Hsa)

Further genes annotated to more specific terms (4):
- GLT1 (glutamate synthase (NADH))
- STT3 (dolichyl-diphosphooligosaccharide--protein glycosyltransferase subunit STT3)
- TUB2 (beta-tubulin)
- YCF1 (ATP-binding cassette glutathione S-conjugate transporter YCF1)
